ASB14 (Homo sapiens): relations recorded in MSigDB transcription factor motif sets

ASB14 has its expression controlled by MYOD1; REPIN1; TCF3.